Organism: Homo sapiens
Source: Harmonizome dataset GAD Gene-Disease Associations
Set type: disease
Association: gene-disease associations curated from genetic association studies
Measurement: genetic association by data aggregation from genome-wide association and other genetic association studies

Genes (9):
- ABO (ABO, alpha 1-3-N-acetylgalactosaminyltransferase and alpha 1-3-galactosyltransferase)
- CXCL8 (C-X-C motif chemokine ligand 8)
- HNMT (histamine N-methyltransferase)
- IL1B (interleukin 1 beta)
- IL1RN (interleukin 1 receptor antagonist)
- MPO (myeloperoxidase)
- NOS3 (nitric oxide synthase 3)
- PSCA (prostate stem cell antigen)
- TNF (tumor necrosis factor)

Set: duodenal ulcer
Adding UMLS CUI for Curling Ulcer C0013295. (Human Disease Ontology, DOID_1724)
